hypotaurine monooxygenase activity
Homo sapiens, Gene Ontology annotations

Catalysis of the reaction: H+ + hypotaurine + NADPH + O2 = H2O + NADP+ + taurine.

Identifier: GO:0047822
Synonyms: hypotaurine dehydrogenase activity
Parent terms: is a oxidoreductase activity, acting on paired donors, with incorporation or reduction of molecular oxygen, NAD(P)H as one donor, and incorporation of one atom of oxygen
Aspect: molecular function
Evidence codes: EXP inferred from experiment; IDA direct assay; IEA electronic annotation

Genes annotated directly (2):
- FMO1 (flavin containing dimethylaniline monoxygenase 1): enables, EXP PMID:32156684; IDA PMID:32156684; IEA
- FMO3 (flavin containing dimethylaniline monoxygenase 3): enables, IDA PMID:32156684; IEA
